microRNA family: miR-125-5p/351-5p
Species: Mus musculus
Database: TargetScan Mouse
Method: predicted from conserved seed matches in 3' UTRs; 8mer sites are usually the strongest, then 7mer-m8 and 7mer-A1

Predicted targets whose best site is 7mer-1a (169):
Cecr2, Kcnh5, Adamts14, Tmem132e, Lhx8, Kcnb1, Strbp, Nrg3, Abcc4, Qsox2, Asxl3, Psmb5, Mat2a, Plcb3, Rfx5, Zdhhc7, Peak1, Zfp12, Pik3ca, Ralgps2, Naa40, Ten1, Ppp1r9b, Rbak, Tdg,
Dpysl4, Foxn3, Klf3, Numbl, Pgcka1, Golga5, Elavl1, Cbll1, Smad4, Cpeb4, Acvr2a, Stxbp5l, Ccnjl, Sun1, Hnrnpr, Rps12, Lpar4, Zbtb38, Tspan12, Svip, Tacc2, Pi4k2b, Tspan14, Cbfb, Mettl25b,
Amer2, Fat4, Gas2l1, Atxn7, Ubr7, Tent5a, Rasgef1a, Zbtb37, St18, Slc24a2, Fgfr2, Tmed9, Lurap1l, Nedd9, Taf5l, Map3k1, Adamts15, Reep3, Ctdsp2, Sfmbt1, Plekha8, Rab3c, Hipk2, Tet2, Phf20,
Tmem170b, Trib2, Ece1, Atl2, Sp9, Wdr1, Pex14, Pou2f1, Dusp7, Zfp148, Mgat4a, Qki, Sel1l, Kcnc2, Phactr3, Zfp281, Elavl4, Hnrnpa2b1, Dnajc14, Snx18, Zfp518a, Cpm, Mef2d, Bcl2l2, Apba1,
Abcc5, Gosr1, Sash1, Rbm24, Vps37b, Jmy, Mark1, Zcchc8, Srl, Hnf4g, Pak3, Rit1, Gja1, Plagl1, Tet3, Jup, Tnfrsf1b, B4galt6, Znrf1, Sp1, Ago4, Ppp2ca, Ppp1r37, Foxd2, Hinfp,
St6galnac6, Rasl10b, Gab2, Cdh12, Esrrg, Atg4a, Il1rapl1, Cdk19, Ccbe1, Sav1, Zdhhc9, Usp38, Edn1, Celsr2, Hipk3, Yes1, Ercc6, Scrt2, Atp2b3, Dusp6, Rgs7bp, Coro2b, Gosr2, Dagla, Maf,
Fmr1, Rasal2, St3gal6, Rassf3, Dazap2, Etv3, Yod1, Unc5c, Rmnd5a, Brwd1, Ereg, Knop1, Rnf208, Fam234b, Hycc2, Rnf144a, Pik3c2b, Apc, Dnal4

Predicted targets whose best site is 7mer-m8 (303):
1110002E22Rik, 2610528J11Rik, 6030458C11Rik, Abhd11, Abhd3, Abr, Acap3, Acvr1c, Adam11, Adam17, Adcy1, Adcy5, Adcy6, Agap1, Ago2, Akap17b, Akap19, Alpk3, Ankrd13b, Ankrd44, Ano6, Antxr2, Arf3, Arfgef3, Arhgef1,
Asb13, Atf6, Atg4d, Atoh8, Atp13a3, Atp1a4, Atp5mc2, Atxn1l, AU040320, B3galnt2, Barhl1, Bclaf3, Bdh1, Bltp3a, Blzf1, Bmpr2, Borcs6, Braf, Brd10, Brpf1, Brpf3, Bsn, Btbd2, Btg2, Cacng2,
Caln1, Camsap3, Cbx7, Ccdc127, Ccdc24, Ccdc71l, Ccdc85c, Cdkn2b, Cep85, Chmp7, Chrnd, Ciapin1, Cmklr1, Cnnm1, Cnnm2, Cops7b, Cpeb3, Creb1, Crtc1, Csnk2a1, Dcaf10, Dctn1, Ddx42, Dennd6a, Dicer1,
Dis3l2, Dll4, Dnajb1, Dnajb5, Dnajc10, Dock3, Dpp9, Dvl3, Dynlt3, Dyrk2, Edc3, Edem1, Eif4ebp1, Eif4ebp3, Eif5a2, Elovl1, Elovl2, Elovl6, Entpd4, Entpd4b, Epha7, Erbb4, Esyt1, Etv6, Exoc3l2,
Fam131b, Fam135b, Fam43b, Fam53c, Fam78b, Fbxo42, Fbxo45, Fga, Foxf2, Galnt7, Gcgr, Gdf11, Gdnf, Gdpd5, Ggt7, Ghsr, Gjc1, Glp1r, Gm10570, Gm9938, Gm9967, Gopc, Gpc4, Gpc6, Gpr153,
Grb10, Greb1l, Grin2a, Grsf1, Hapln1, Hif1an, Hk2, Hmg20a, Hmgcr, Hnrnpul2, Homez, Ier2, Ikzf3, Il16, Il6ra, Ip6k1, Itga7, Itga9, Kcnh3, Kcnh7, Kcnj12, Kcnj9, Kcns3, Kctd21, Khnyn,
Klc2, Klf16, Kpna6, Lifr, Limd2, Lnpep, Lpp, Lst1, Luzp1, Lypla2, Mamdc2, Map2k7, Mapkapk2, Mapre2, Mark2, Mdga1, Med15, Megf9, Meis2, Mfn1, Mib1, Mknk2, Mmp11, Mrgprf, Msrb3,
Mtf1, Mtmr3, Mtus1, Mtus2, Myo6, Naif1, Natd1, Ncor2, Nefm, Neo1, Nktr, Nup50, Pax9, Pcdh1, Pcgf6, Pctp, Pde4dip, Pde7a, Phc2, Phox2b, Phyhip, Pik3ip1, Pip4k2b, Plekhm3, Ppp1ca,
Ppp2r5c, Prdm1, Prdm11, Prrc1, Ptpn1, Ptprf, Pyroxd2, Rab3d, Rab8b, Rad51d, Rad54l2, Rbm7, Recql5, Ret, Rffl, Rfx3, Rhoq, Rhot2, Rimkla, Ripor2, Rnf121, Rnf144b, Rps6ka1, Rreb1, Rs1,
Samd14, Satb2, Sbno1, Sema4f, Set, Sh3bp4, Shisa6, Shisal1, Siah2, Sirt7, Slc16a6, Slc17a7, Slc25a15, Slc25a35, Slc25a53, Slc27a4, Slc35c1, Slc38a9, Slc39a5, Slc4a4, Slc7a1, Slc7a6, Slitrk5, Smcr8, Smg5,
Sort1, Sox11, Sox12, St6gal1, St6galnac5, St8sia5, Stc1, Sult4a1, Susd6, Syn2, Syt7, Tada2b, Tbx4, Tef, Tjap1, Tlcd3a, Tlcd5, Tmem123, Tmem151a, Tmem161b, Tmem168, Tmem198, Tmem229b, Tnxb, Trappc6b,
Trim7, Trp53inp1, Tsen54, Ttc21a, Tut7, Ube2j1, Ube2r2, Ube2w, Ubtd1, Usp12, Usp37, Usp45, Usp46, Uvrag, Vangl2, Vtcn1, Vwc2, Wipf2, Wiz, Zbtb9, Zfp523, Zfp652, Zfp710, Zfyve1, Zfyve27,
Zmym2, Znrf3, Zswim4

Predicted targets whose best site is 8mer (371):
Nin Necab3 Itga8 Cramp1 Rabggta Tbc1d8b Slc46a3 Sstr3 Dvl1 Scn2b Cox20 Lin28b Gdf2 Sack1h Stat3 Vsir Sh3bp5l Ints15 Nek10 Nbeal2 Asic1 Bnip2 Tmem119 Usp2 Ppp4r3a
Myo18a Miga1 Htr6 Arsi Cgref1 Dpf2 Plekhh1 Tmprss13 Tln1 Syvn1 Nxf1 Lrrc8b Ulk3 Nhsl3 Dpep1 Nipal4 Eva1a Cdh9 Lrrc10b Elp4 Mfhas1 Zfp385a Rabl6 Fbxl20 Nr2c2
Kcna1 Tle3 Sanbr Csnk1g1 Eif1ad Anpep Retreg2 Zswim6 Lcor Cdh5 Niban2 Jade2 Gemin6 Rtn4rl1 C920021L13Rik Vmac Cgn Smg1 Pygo1 Pafah1b1 Lactb Ints7 Pacs2 Samd10 Slc4a10
Sema4b Nav1 Camkv Chtf8 Clmn Ankrd33b Uck2 Casp2 Dhx33 Vps36 Rap1a D6Ertd527e Bhmt2 Glb1l2 Kcnj4 Mmp15 Acer2 Spns3 Map3k13 Psmg3 Avl9 Klf13 Plxna1 Hes2 Map3k9
D17H6S53E Ypel2 Scube3 Mboat2 Sebox Hic2 Cpsf6 Ikzf4 Pbx1 Nrm Galnt14 Kcnip3 Siral2 Zfp827 Sertad3 Cdc42se1 Nr6a1 Map3k10 Dram2 Mapk12 Lbh Zbtb7a Trim71 Alg6 AI606181
Galnt5 Lclat1 Zfp704 Fndc3b Lfng Srf Cacna1b Cd34 Il7r Tnfaip3 Apex2 Gfra3 Daam1 Ppp1r16b Kctd15 Triap1 Ube2l3 Arid3b Hddc3 Mlst8 Gbp7 Arid3a Cdr2l Ist1 Lif
Xpo6 E2f2 Kcnk10 Ninl Lep Fam20a Tbc1d1 Kcnc3 Kdm4b Nudt7 Ier3ip1 Slc68a1 Cd300lf Bmf Scml4 Vcpip1 Inpp5k Bad Tmem120b Prkaa2 Nectin3 Hcn3 Txlna Zfp687 Traf6
Lrp4 Sec22b Podxl Nckap5l Rc3h2 Neu1 Gcnt1 Fzd7 St8sia4 Sp5 Them6 Sptb Tnfsf4 Trim11 Rhobtb2 Bap1 Ttc7 Frmpd4 Pcsk7 Tgoln1 Mavs Ncan Rabl2 Slitrk6 Mcl1
Fbxo10 Lrrc71 Snx27 Zbtb34 Zfp395 Scarf1 Abhd6 Rorb C1qtnf1 Rest Fancc Sema4c Clic4 Dpy19l1 Vdr Slc8a2 Olfml2a Esrra Ppp1r16a Rusc2 Slc35a4 Gtpbp2 Scarb1 Ubn1 Nfib
Sh3tc2 Ogfr Cln6 Cdc37l1 Zswim5 Eme2 Msi1 Eaf1 Tie1 Tril Slc1a2 Tuba4a Cep41 Tbc1d2b Socs4 A330008L17Rik Dtnb Ppat Zscan29 Gga2 Tor2a Tmtc2 Suv39h1 Gm21092 Fmn1
Crb2 Npl Srrm3 Rapgef5 Szrd1 Tex19.2 Rbm38 Abtb1 Dusp1 Parm1 Serinc5 Rora Pih1d1 Sim1 Rybp Ets1 Erfe Taf9b Scn4b Kmt5c Hoxb3 Ino80d Bag4 St7l Sarm1
Zfp691 Rab6b Man1b1 Rapgefl1 Hcn4 Ganc Agtrap Rassf10 Cdc42bpg Kcnh1 Txnrd1 Plagl2 Baz2a Osbpl9 Ccnj Mxd4 Dusp15 Arel1 Slc6a17 Dus1l Sgpl1 Mlf2 Xirp1 Acads Ube2g1
Lingo2 Stard13 Slc67a2 Wnt7a Irf4 Tmem25 Dtx4 Cyp24a1 Nup210 Diras1 Hs3st3a1 Vps4b Peli2 Dvl2 Nkapd1 Man1c1 Lin28a Orc2 Bcl2l13 Cacnb1 Ash2l Ppme1 Klhl24 Tafazzin Smurf1
Tbc1d16 Ppp6r3 Fut1 Ca12 Flot2 Pepd Ebf4 Fbxw4 Atxn1 Loxl1 Ncln Nrg1 Mideas Ajuba Coro2a Bak1 Rnf44 Lrfn2 Masp1 Enpep Rnf217 Rabep2 Wars1 Wnt11 E2f3
Myt1 Slc39a9 Retreg3 Ahrr Il15ra Trps1 Sec11c Ankrd50 Cyth1 Megf8 Rbm20 Prtg M6pr Myo9a Kifc3 Med28 Amigo1 Sftpd Sema4d Sbk1 Rfxank
